# biotin salvage

Organism: Saccharomyces cerevisiae
Source: YeastCyc, ConsensusPathDB

Genes (3):
BIO3, BIO2, BIO4
